Organism: Homo sapiens
Source: miEAA, miRTarBase mature

microRNAs (42):
- hsa-miR-1226-3p
- hsa-miR-1249-5p
- hsa-miR-128-3p
- hsa-miR-129-5p
- hsa-miR-3149
- hsa-miR-3150b-3p
- hsa-miR-3167
- hsa-miR-411-5p
- hsa-miR-4258
- hsa-miR-4286
- hsa-miR-4510
- hsa-miR-4537
- hsa-miR-4713-5p
- hsa-miR-4716-3p
- hsa-miR-4735-5p
- hsa-miR-4740-3p
- hsa-miR-4775
- hsa-miR-4779
- hsa-miR-4784
- hsa-miR-498-5p
- hsa-miR-5089-5p
- hsa-miR-590-3p
- hsa-miR-6127
- hsa-miR-6129
- hsa-miR-6130
- hsa-miR-6133
- hsa-miR-629-3p
- hsa-miR-6758-5p
- hsa-miR-6778-3p
- hsa-miR-6794-5p
- hsa-miR-6797-5p
- hsa-miR-6825-5p
- hsa-miR-6827-5p
- hsa-miR-6832-5p
- hsa-miR-6856-5p
- hsa-miR-6867-3p
- hsa-miR-6887-3p
- hsa-miR-7106-5p
- hsa-miR-7108-3p
- hsa-miR-765
- hsa-miR-876-5p
- hsa-miR-9-3p

microRNA set: EPB41L1
